Organism: Dictyostelium discoideum
Source: Gene Ontology annotations
Aspect: biological process
Evidence codes: IEA electronic annotation; IGI genetic interaction; IMP mutant phenotype

Genes annotated directly (11):
- pikA (phosphatidylinositol-4,5-diphosphate 3-kinase): acts upstream of or within, IGI with pikB PMID:11553719
- rab7A (Rab GTPase): acts upstream of or within, IMP PMID:11553719
- pkgB (SGK family protein kinase): acts upstream of or within, IGI with pkbA PMID:30617109 | involved in, IEA
- pikB (phosphatidylinositol-4,5-diphosphate 3-kinase): acts upstream of or within, IGI with pikA PMID:11553719
- forG (actin binding protein): acts upstream of or within, IMP PMID:27821733
- pdkA (PDK1 family protein kinase): acts upstream of or within, IMP PMID:30617109
- gacG (RhoGAP domain-containing protein): acts upstream of or within, IMP PMID:30617109
- gefX (LISK family protein kinase): involved in, IMP PMID:39746985
- rasS (Ras GTPase): acts upstream of or within, IMP PMID:29847546
- pkbA (AKT family protein kinase): acts upstream of or within, IMP PMID:11553719; IGI with pkgB PMID:30617109 | involved in, IEA
- gefB (Ras guanine nucleotide exchange factor): acts upstream of or within, IMP PMID:11102804

GO term: positive regulation of macropinocytosis
Any process that activates or increases the frequency, rate or extent of macropinocytosis.
Identifier: GO:1905303
Synonyms: up regulation of macropinocytosis; up-regulation of macropinocytosis; upregulation of macropinocytosis
Parent terms: is a positive regulation of pinocytosis; is a regulation of macropinocytosis
Regulates: positively regulates macropinocytosis
